Set: lipopolysaccharide-mediated signaling pathway
Species: Homo sapiens
Database: Harmonizome dataset GO Biological Process Annotations 2023
Description: A series of molecular signals initiated by the binding of a lipopolysaccharide (LPS) to a receptor on the surface of a target cell, and ending with regulation of a downstream cellular process, e.g. transcription. Lipopolysaccharides are major components of the outer membrane of Gram-negative bacteria, making them prime targets for recognition by the immune system. (Gene Ontology, GO_0031663)
Link: http://amigo.geneontology.org/amigo/term/GO_0031663
Set type: biological process
Association: gene-biological process associations from curated gene annotations
Measurement: association by literature curation

Genes (21):
CCL3 IL18 MTDH EHHADH IRAK1 TGFB1 CCL2 HCK BCL10 TLR4 TNF IL1B PRKCE PTPN22 CCL5 CD6 LYN BPI PLCG2 TICAM2 TICAM1
